mitotic spindle pole body attachment site
Schizosaccharomyces pombe, Gene Ontology annotations

A region of the nuclear envelope to which a spindle pole body (SPB) attaches; protein complexes embedded in the nuclear envelope mediate direct or indirect linkages between the microtubule cytoskeleton and the nuclear envelope.

Identifier: GO:0180028
Parent terms: is a microtubule organizing center attachment site
Aspect: cellular component
Evidence codes: EXP inferred from experiment

Genes annotated directly (5):
- vps24 (ESCRT-III subunit protein VPS24): is active in, EXP (existence overlaps mitotic G1 phase) PMID:37783794
- vps32 (ESCRT-III subunit protein Vps32): is active in, EXP (existence overlaps mitotic G1 phase) PMID:37783794; EXP (existence overlaps mitotic anaphase B) PMID:37783794
- cmp7 (ESCRT III complex subunit): is active in, EXP (existence overlaps mitotic G1 phase) PMID:37783794; EXP (existence overlaps mitotic anaphase B) PMID:37783794
- ist1 (MVB sorting pathway protein): is active in, EXP (existence overlaps mitotic G1 phase) PMID:37783794; EXP (existence overlaps mitotic anaphase B) PMID:37783794
- did4 (ESCRT-III subunit protein DID4): is active in, EXP (existence overlaps mitotic G1 phase) PMID:37783794
